mmu-miR-23b-3p
Mus musculus, Enrichr library miRTarBase 2017

Set type: experimentally supported targets of a microRNA
Resource: http://mirtarbase.mbc.nctu.edu.tw/

Genes (26):
Celf2 Fas Fbxl17 Fhip2b Gprasp3 Hes1 Hspa12a Hycc2 Il17ra Itpk1 Lmnb1 Lrch1 Map7d1 Mbd4 Nell2 Nox4 Pde10a Ptpre Rbm44 Rtl1 Smad3 Smad4 Smad5 Tgfb2 Tmod1
Zfp488
